Set: cell-cell contact zone
Species: Homo sapiens
Database: Harmonizome dataset GO Cellular Component Annotations 2023
Description: Extended zone of intimate apposition between two cells containing one or more types of intercellular junctions, e.g., the intercalated disk of muscle. (Gene Ontology, GO_0044291)
Link: http://amigo.geneontology.org/amigo/term/GO:0044291
Set type: cellular component
Association: gene-cellular component associations from curated gene annotations
Measurement: association by literature curation

Genes (48):
ATP1B1, AJAP1, GJA5, FLOT1, CDH2, SCN5A, AHNAK, PGM5, TMEM65, AKAP6, DES, JUP, JAM3, FLCN, GJA1, RAP2C, FXYD1, TIAM1, DSG2, RAP2B, JAM2, GJC1, DSC2, SLC8A1, SCN4B,
FGFRL1, VCL, TJP2, DLG1, FGF13, PKP4, DSP, RANGRF, PIK3CA, SF3B4, ANK3, KCNA5, YWHAH, FLOT2, CADM4, PAK1, BAIAP2L2, PKP2, SCN1B, ANK2, OBSL1, OPALIN, CXADR
